Compound: PD228227
Species: Homo sapiens
Database: Probes & Drugs

Targets (6):
- LMNA (lamin A/C): biochemical pActivity 7.05
- HPGD (15-hydroxyprostaglandin dehydrogenase): biochemical pActivity 4.45
- KDM4E (lysine demethylase 4E): biochemical pActivity 4.65
- MAPT (microtubule associated protein tau): biochemical pActivity 4.93
- ALDH1A1 (aldehyde dehydrogenase 1 family member A1): biochemical pActivity 4.4
- FFP: biochemical pActivity 4.25
